# FAM177A1

Organism: Homo sapiens
Source: miEAA, NPInter mature

microRNAs (23):
- hsa-miR-105-3p
- hsa-miR-1246
- hsa-miR-1265
- hsa-miR-142-3p
- hsa-miR-186-3p
- hsa-miR-202-3p
- hsa-miR-26a-1-3p
- hsa-miR-26a-2-3p
- hsa-miR-302c-3p
- hsa-miR-3134
- hsa-miR-3143
- hsa-miR-3144-3p
- hsa-miR-3159
- hsa-miR-331-3p
- hsa-miR-34a-3p
- hsa-miR-4301
- hsa-miR-490-3p
- hsa-miR-494-3p
- hsa-miR-495-3p
- hsa-miR-497-3p
- hsa-miR-630
- hsa-miR-656-3p
- hsa-miR-891b
